GO term: regulation of MAPK cascade
Species: Bos taurus
Database: Gene Ontology annotations
Description: Any process that modulates the frequency, rate or extent of signal transduction mediated by the MAP kinase (MAPK) cascade.
Identifier: GO:0043408
Synonyms: regulation of MAP kinase cascade; regulation of MAP kinase kinase kinase cascade; regulation of MAPKKK cascade; regulation of mitogen activated protein kinase cascade; regulation of mitogen activated protein kinase kinase kinase cascade; regulation of mitogen-activated protein kinase cascade
Parent terms: is a regulation of intracellular signal transduction
Regulates: regulates MAPK cascade
Child terms with annotated genes: regulation of stress-activated MAPK cascade (18); negative regulation of MAPK cascade (71); positive regulation of MAPK cascade (218); regulation of JNK cascade (69); regulation of ERK1 and ERK2 cascade (129); regulation of ERK5 cascade (1); regulation of p38MAPK cascade (21)
Aspect: biological process
Evidence codes: IBA biological aspect of ancestor; IEA electronic annotation; ISS sequence or structural similarity

Genes annotated directly (2):
- LBH (LBH regulator of WNT signaling pathway): involved in, ISS
- MYOC (myocilin): involved in, ISS

Genes annotated directly: involved in, IBA (9):
PAK5 PAK3 PAK2 STK40 GRAP PAK1 GRAP2 STK4 MAP4K4

Genes annotated directly: involved in, IEA (10):
TAB3 PHLPP1 BMP4 REN TAB1 NPFFR2 HRH4 SHOC2 TRAF2 TAB2

Further genes annotated to more specific terms (299):
A0A3Q1LI24, A0AAA9SKG6, A0AAA9TJD5, ADCYAP1, ADIPOQ, ADRA1A, ADRA1B, ADRA2A, ADRA2B, ADRB2, ADRB3, AGER, AIDA, ALKAL2, ALOX12B, ALOX15, ANGPT1, APIP, APOE, ARHGAP8, ARL6IP5, ARRB1, ARRB2, AVPI1, AVPR1B,
AXIN1, BCAR3, BIRC7, CARD9, CARTPT, CAV2, CAV3, CCL3, CD36, CD40, CD44, CD74, CDK12, CHI3L1, CHRNA7, CIB1, CRKL, CSF1R, CXCL17, CYLD, DAB2IP, DACT1, DAG1, DKK1, DNAJA1,
DNAJC27, DRD4, DSC2, DSG3, DSTYK, DUSP1, DUSP10, DUSP13B, DUSP15, DUSP16, DUSP2, DUSP26, DUSP29, DUSP4, DUSP5, DUSP6, DUSP8, DUSP9, DVL2, EDA2R, EDAR, EDN1, EGFR, EIF2AK2, EMILIN1,
EPGN, EPHA4, EPHA7, EPHA8, EPHB1, EPHB2, ERBB2, ERN1, ERN2, ERP29, F2R, F2RL1, FAS, FBLN1, FCRL3, FGF1, FGF10, FGF16, FGF17, FGF18, FGF19, FGF2, FGF20, FGF21, FGF22,
FGF23, FGF3, FGF4, FGF5, FGF6, FGF7, FGF8, FGFR1, FGFR3, FGFR4, FGG, FKTN, FLCN, FLT1, FN1, FOXM1, FSHR, FZD10, FZD7, G3MZX4, GADD45A, GADD45B, GADD45G, GAREM1, GBA1,
GCG, GCNT2, GDF15, GDF6, GFRAL, GH1, GHRL, GLIPR2, GPER1, GPR183, GPR37, GPR37L1, GPR55, GPS2, GRM1, GSDME, HAND2, HDAC3, HGF, HIPK2, HRAS, HTR2A, HTR2B, IGF1, IGF1R,
IGF2, IGFBP6, IL1A, IL1B, IL1RAP, IL26, IL6, INAVA, IQGAP1, IRAK3, ITGB1BP1, KDR, KIT, KLHDC10, KLHL31, LAMTOR1, LAPTM5, LAX1, LEP, LOC101905399, LOC101906366, LPAR1, LRRK2, LYN, MAP2K1,
MAP2K2, MAP2K7, MAP3K10, MAP3K11, MAP3K12, MAP3K4, MAP3K7, MAP4K1, MAP4K2, MAPK3, MAPK8IP1, MAPK8IP2, MBIP, MC5R, MISO1, MOS, MT3, MYC, MYDGF, NBR1, NCOR1, NDRG4, NHERF1, NKD1, NODAL,
NOTCH1, NOTCH2, NPS, NPSR1, NTRK1, OPRM1, OR2AT2B, P2RY6, PDE8A, PDE8B, PDGFA, PDGFRB, PEBP1, PECAM1, PIK3R2, PKHD1, PLCG2, PP2D1, PPEF2, PPIA, PRKCA, PRKCD, PRKD2, PRXL2C, PSMD10,
PTK2B, PTPN1, PTPN11, PTPN22, PTPRC, PYCARD, QARS1, RAF1, RAMP3, RANBP9, RAP1A, RAP2A, RAPGEF2, RASGRF1, RASGRP1, RASSF2, RELL1, RELL2, RIPK1, RNF13, ROS1, RYK, SACK1D, SEMA7A, SERPINF2,
SH2B3, SH3RF1, SH3RF2, SH3RF3, SLCO3A1, SMPD1, SOD1, SPRED1, SPRED2, SPRED3, SPRY1, SPRY2, SPRY4, SRC, STK38, STYX, STYXL2, SYK, SYNJ2BP, TAOK1, TAOK2, TAOK3, TEK, TGFB1, TGFB2,
THPO, TIRAP, TLR3, TLR9, TNFRSF11A, TNFRSF19, TNFSF11, TNIK, TNIP1, TPD52L1, TRAF4, TRAF6, TREM2, TRIB3, UNC5CL, WNT16, WNT4, WNT5A, WNT7A, WWC1, YWHAZ, ZC3H12A, ZDHHC17, ZNF622
